# r4 part of parvocellular medial vestibular nucleus

Organism: Mus musculus (genes given as human orthologs)
Source: Harmonizome dataset Allen Brain Atlas Adult Mouse Brain Tissue Gene Expression Profiles
Set type: tissue
Association: gene-tissue associations by differential expression of gene across tissues
Measurement: gene expression by in situ hybridization

High expression (713):
TRPM7, SQSTM1, IGFBP2, HADHB, ABHD2, SV2A, SLC31A1, CLDN1, CGNL1, AZGP1, RP2, NECAP1, PABIR1, ATP11C, CDV3, CFLAR, SLC22A17, ALDH2, COX7B, HSPA5, OR6F1, PM20D1, COL11A2, TMEM61, ACY3,
PCOLCE2, MOXD1, CLPTM1, SMPDL3A, OGDH, MAP1LC3B, LIMD1, SLC23A2, IBTK, CHCHD10, TMX2, CTSV, NAGLU, C4orf51, SERPINF1, PDIA6, MAP2K7, ATP13A2, EMB, SLC16A1, CST3, TMEM72, CKLF, SELENOS, LAMB1,
GPX2, SOSTDC1, KRT18, CA5A, COL9A2, ITPKB, UBE2U, PMEPA1, FOXR1, STARD9, MTRF1L, ELOVL7, ERLIN2, MRPS10, PGK1, PRKDC, MUL1, CLMB, NDUFA3, CAB39L, CUL4B, BLOC1S1, RABGAP1, RAB33B, KL,
C1QBP, AQP1, SRP19, SPINT2, COG7, IGSF23, LGALS2, HIGD2A, CD82, SCARF2, CYB561, FANCM, NDUFA9, TCN2, WLS, SRSF9, PRDM11, CYP7A1, TMEM176B, ATP5MK, TBC1D9, RIT2, NFE2L1, TPT1, SUSD1,
PBXIP1, SLC24A5, COBLL1, ZNF106, MIER3, SNAP23, AHCYL2, SARAF, NOX1, DYNLT3, OSGIN2, CA14, ASB14, CLK2, NT5C3B, TC2N, IFNLR1, MDH1, ABCA4, TTR, FOXA3, SOX21, SF3B2, PLXNB2, SRP72,
ZFP69, SGK1, MAVS, RIDA, STRA6, MIMS1, FNDC5, CIAPIN1, GPX4, CPT1A, OGDHL, CAND1, SDAD1, CKB, NXPE2, WFDC2, PCYOX1, RPL13, DRC7, UQCR11, RNASET2, HELQ, CRISP1, USP39, NICN1,
DDX49, NEK9, PRPS2, FKBP2, RAB22A, PABPC1L, UQCR10, SLC4A5, FOLR1, TYMP, PPIB, CCND3, BBOF1, SMG8, PPA1, DSTYK, RNF217, BOD1L1, SOD3, RPL7, VAT1L, CDS1, APOO, LY6G5B, MIX23,
HMOX1, GTF2F1, RNF212, STAU2, RPS15A, DNAJC1, ATAD3A, ZKSCAN5, CLIC3, ACAD8, PHOX2A, PLEKHM2, MSGN1, RLIM, CTNNA1, CSRP2, SDHB, MDGA1, FAM229B, VPS29, RABEP1, TMEM237, ACE, C6orf118, AMFR,
GPA33, SNTB1, DDX59, DBI, SRP68, PKD2L1, KIF1C, PRORP, NELFB, ADGRV1, RBP1, MRPL13, FZD4, TGFB2, KIF9, MRPS7, TYSND1, AQP11, NDC1, MAP1LC3A, SH3BGRL2, GAS6, TXLNG, EXOC3L1, TMED10,
ATG9B, ATG3, RAB11B, AUH, ZNHIT2, DMRTA1, LEMD3, RPS17, DHX37, F5, MKKS, LUM, IGDCC4, VCAM1, GLRX3, TTN, SLC19A1, CS, NDUFA10, HEMK1, PARN, BMP6, TLN1, CHID1, RABAC1,
RECQL4, GTF2E1, CEP85, CA2, TP53INP2, ACBD4, FBXO33, SEMA3B, RAVER1, CYP4F2, ITGB2, GRSF1, COG5, FBXO7, TTC38, MRPL49, P3H2, RHOQ, CPED1, WRAP53, ETFB, USP20, TMEM252, RP1, NANOS3,
NDUFS8, HERPUD1, PRKAR2A, SNORC, GOT2, NDUFB10, DMXL1, ATP11A, RASSF4, DDX52, FAM81B, NDUFAF5, PDPN, NDUFA2, ATP5PD, PLEKHG3, LGALS3BP, MSH3, SS18, HMCES, MRPL34, SLC10A6, TBC1D15, ST6GALNAC2, PREP,
RAP1GAP2, CRIP3, KDM5D, TMEM135, LRRC72, BICC1, ODR4, CLN8, RSPH14, GATA1, CSGALNACT2, PLEKHN1, PTGR2, HNRNPA2B1, NXN, HOXC9, SCAPER, ITGB5, PRR32, MSX1, DOCK6, STIP1, ALDH7A1, DCAF11, CD63,
TAFA5, NDUFAF7, DHRS13, KRT73, MAST2, CCDC174, PCDHB1, UBXN1, DACH1, WARS1, ALPL, CD69, TAF6, ATOX1, SFXN4, IL11RA, ZNF169, ARSK, DBH, AP1G1, ETFA, CFAP206, PRXL2A, LAPTM4A, WASHC5,
LOXL2, OLFML1, FAM227A, BGN, TCAIM, HSPA4L, F13A1, CCT2, TTC21A, INMT, CLDN2, LTAP1, CFAP126, PIKFYVE, B2M, HFE, CRIPT, NPC2, TECRL, MTHFD1, TRMT2B, ZBTB49, SHCBP1L, DDX21, SHLD1,
MAP3K4, PATJ, CCT8, LRPPRC, MS4A5, ELAVL1, RCN2, IGFBP7, PYROXD2, MON1A, LETM1, CLIC6, RALGPS1, PWWP3B, ZUP1, DSG2, ADPRM, TOP3B, DRAP1, DGLUCY, F11R, LLGL1, CLDN23, PPP2R2D, TRPM3,
METTL15, TM4SF1, JAK3, PYGB, RUSF1, MISO1, FXYD1, EPHX1, SLC39A13, EGFLAM, BLTP2, MIER1, RBM47, DMAC2, UCHL1, STX17, NTAQ1, PIF1, LMNTD2, SPARCL1, C11orf97, SMIM23, NOM1, ALKBH5, KCNE2,
PIM2, PRMT3, SH2D1B, SELENOO, CCDC38, APOL2, HAGHL, SH2D3C, ING3, DISP1, CD9, EMX2, WDR77, CACFD1, TRIM66, PPFIBP2, INHBA, LIN7C, LRRC3C, NDUFA1, AEN, TXLNA, TADA2B, GABPB1, SMIM14,
AVPR2, MKRN2OS, C1orf146, KRT34, NMNAT1, DVL3, SLC24A4, FRMPD4, MRPL52, FOXO4, ISCA2, ARL6IP6, ATL3, ATP5PO, FHAD1, CATSPER2, RNF141, CPEB2, PTRHD1, C12orf56, KPLCE, THOC5, NDUFB2, HPDL, PYROXD1,
TRIM7, CCDC117, MOB4, DPYSL2, NPM3, LRRC59, TARS2, BICD2, GM2A, EFR3B, CES4A, GREB1L, CEBPG, ACADL, TMEM225, CEPT1, AOPEP, PC, MICALL2, TMEM69, AKR1B1, NEIL1, SLC26A11, SLC5A3, DIP2C,
PRODH2, GPATCH11, UBE2L3, GPBP1L1, EIF3H, FASTKD2, CLCN7, PAIP1, PANX2, NDUFA7, NRSN1, COL8A2, PCDHGA3, ARL3, HMBOX1, GNPDA2, PPP2R3C, CLDN4, ADAMTSL2, DTNBP1, C5orf15, AP3M1, PRPF18, PNPO, LAMB2,
TMEM37, PHKG2, ATP5MG, SPSB1, OC90, NIPSNAP1, OSM, MRM1, DEPDC5, EPPK1, C19orf53, SLC29A4, HSP90B1, EIF2A, HEXA, ONECUT1, HTR2C, NIBAN2, PLCL1, KICS2, LMNA, SAXO4, CDX4, EBAG9, TTLL7,
COL9A3, DFFB, ABCA13, VEGFD, SYMPK, RGN, ING1, SULF1, MARCHF11, ZNF112, ING5, MAEL, BLTP3B, PGCKA1, TOR2A, ISCU, COL8A1, TM9SF2, EFS, MICB, RRAGA, HS6ST2, DGUOK, NAXE, GORASP2,
TNS1, TIMP3, TMED3, TFAM, PDZD7, STEAP1, PLEKHG2, CTNNAL1, CLINT1, PLEKHA8, FBXO9, WDR86, MGAT4B, SORBS3, PSTK, F11, PSMB9, ZPBP, VPS4B, FRMPD1, RDH5, ESRRG, STRA13, KDM4D, MRPL24,
TMEM106A, SPTSSA, CLTC, CLGN, MRPL17, RHOV, DESI2, SLC6A2, TMEM192, COX4I1, LIN52, TMEM207, KLHDC7A, CALML4, LIPT2, ZBTB40, DEXI, CHCHD7, ANKRD34B, USP8, CDR2L, LRRC47, MYL6, MRPL20, PLEKHH2,
ENO3, FAM216A, PARP4, PLA2G7, SUCLG1, PTPRB, TPCN1, ELAVL2, BLOC1S5, SLC25A39, GADD45GIP1, TOR1AIP1, RANBP6, IPO4, SPTSSB, NIPA1, REL, ERVFRD-1, ARL6IP1, LASP1, SPATA18, DPP7, EIF3K, IRGQ, MLLT1,
PSMB6, ZNF326, RARRES2, EXOSC1, SLC25A11, DNAJC9, LVRN, DLST, BRS3, LAMC3, SH3GL1, SDCBP, GAN, POLDIP3, AARD, GOLGB1, WDFY3, LRRC10B, CD164, FXR1, TNPO1, LRRC52, NDUFS3, TMC5, BICD1,
DCUN1D1, NAP1L4, IL6R, MUS81, APLP2, DNER, RNF7, KLRD1, C8B, KLHDC10, PRRX1, SLC20A2, C1QTNF5, NTN4, MRS2, FANCE, VSIG10, MPC2, RASAL3, CAPN15, TSPAN12, TINAG, DPEP1, ZNF398, ZNF397,
LAMP2, PID1, SLC27A1, PLS1, MVB12A, MECOM, PSMC1, IVD, ALS2, KLHL38, ACAD11, TTC33, THOC7

Low expression (529):
RAD54B, EPN2, CDK19, LAP3, POLR2C, SMC4, CNGA1, RNPC3, ACSF3, KLHL10, DOK3, TSPAN14, DHFR, KLK12, APPBP2, ZMAT5, RPAP2, HOXC12, JPH4, CHST6, OR8H1, SECISBP2L, DAB1, MICAL1, RIMS2,
TOMM6, AMACR, LOXL4, NATD1, OPLAH, METAP2, IL18R1, PLA2G15, PACRGL, PLB1, IPO13, ACO1, THAP1, ZDHHC4, MISP, ARHGAP17, RP1L1, ARPP21, RHEBL1, EXTL3, BNC1, DDX39B, TMCC3, EEPD1, TTC8,
SIRPB1, SSH2, ILKAP, LHX2, AGER, RBM19, VSIR, PQBP1, SLC35F4, PRMT2IP, CDKL5, PROC, RPS6KB1, AP5M1, LIPG, ZSCAN20, YY1, SERPINA1, GSC, DNTTIP1, NCAPH, CCN3, HGD, LITAF, NEUROD4,
FAM180A, PPP1R9B, PKHD1L1, DNASE1L3, XRCC2, CD5, ZPR1, RASL10A, ARFIP2, KRI1, TOP1, PPWD1, ARHGEF25, TMEM144, AVP, ANGPT2, ZSWIM1, RNF144B, P2RX1, CPA4, MYADM, IL2RB, PKDREJ, SSTR4, RGS18,
HIP1, VAX1, POLR3H, SLA2, NXNL1, SPINDOC, STMN4, SLC17A4, SLC38A11, TENM4, DKK2, ARF3, FCER2, SERPINB13, ZNF22, RAD51AP1, SQOR, SLC49A4, CAV3, CDH16, GRPR, SLC25A38, HBS1L, ARG1, DSCAML1,
SKA2, METTL22, RSPO4, ARHGAP19, RPUSD1, ASIC4, SPATA2L, TNRC18, CCDC59, POP4, CBX2, FUBP1, RALGDS, DPF1, P3H3, CARD11, BTBD3, H2AC15, SLC16A11, NMD3, RCC1, LRIT2, GLOD5, CRY2, SSTR1,
FAM53A, CRLS1, SMC5, SSRP1, PRSS23, DENND4A, ARHGEF6, ACOT12, MAJIN, CZIB, MAN1C1, MID1, PSMA8, ANKRD13C, CSN3, PELI3, AIPL1, EIF3M, CD300C, PIWIL1, PELI1, ARG2, CHST4, DKKL1, PTDSS2,
SLC31A2, GTF2E2, CEP95, GABRA4, GABBR2, DGKK, FEM1A, ILF2, DTYMK, RARS2, PRKAG2, PLK4, UBE2D1, TMC1, POLR1H, LAMC1, CDCA5, KCNJ6, EIF4EBP2, RASSF1, SORCS3, GOLT1A, C14orf39, LHX6, PNMT,
HTR1A, LRTM1, CR1L, SHANK3, ARHGEF2, GAB3, RETREG1, LPCAT3, RBSN, POLR2H, STC1, MARVELD2, KCNK16, MYH4, MGAT1, INPP1, CSF1, EPHA7, ETS2, S100G, TBC1D16, HARS2, ZEB2, AADAT, WDR36,
CASP4, USP42, MPZ, LRRC25, SUSD6, SI, SERPINI2, SLC33A2, MYO1G, PPEF2, BCL7C, SMPD4, ZSWIM3, PCDHB4, VTI1B, PLEKHG5, ULK3, SSH3, LINGO1, GRK5, LPAR4, ATP12A, CDC20, ADD1, IFT57,
RYR1, SCYL3, NUP88, PPM1D, NOL3, CDC25C, SMYD1, HOXB4, PIK3C2G, MARCKSL1, TRAFD1, FAM171B, HEPACAM, F2RL1, KCNH5, MID1IP1, TAC3, THBS4, HTRA1, VPS37C, SART3, TMEM213, DUOXA1, ARSI, CDCA3,
GCH1, MTERF4, POLD1, NTM, ANKS4B, SLC66A1, RBM18, GSTA3, FERMT1, ISY1-RAB43, SPTLC3, NPY1R, TBR1, EVA1C, PRKCZ, MRNIP, KBTBD11, DPYS, TRPC4, MCM3, PAN3, CALHM5, KNG1, OR10P1, SLC17A9,
FAM241B, BHLHA15, GOLGA7, IL27RA, SNED1, POU2F2, TFPT, CCDC77, GABRB2, FGG, HOOK2, CAMK2B, ERLEC1, RTN1, CYRIA, XPO1, PHF23, NME3, FRAT1, CA4, VMA22, SEMA4D, HMBS, KCNQ5, HEATR1,
SLC6A3, BCL11B, TMC8, SEC22A, HIGD1C, TEP1, AMBN, CSNK2A1, LIX1, GBA2, ZNF496, OR1I1, ZNF623, RORB, SERPINA10, CD38, CDH4, GABRP, SOX8, LYZL1, IL18BP, AADAC, SYK, RFX7, HS3ST1,
TUBB2A, NUP35, CBR3, SLC6A6, PICALM, TGFB1I1, DUSP6, MYOCD, PLA2G2F, LTF, TUT7, ILK, FGD2, OR9A2, ERBB2, CWC15, NFU1, PFAS, CD300E, MYEF2, FIGLA, UCMA, LIME1, SHTN1, TXNL4B,
CSMD1, ASXL3, METTL8, MYBL1, EXTL1, PCDHB12, CPB2, PLAC1, GRM3, IFNGR2, OR10S1, P2RX7, SIRPA, GRHL1, NABP2, GPANK1, OMA1, BNIP2, RALBP1, SETD4, RGS16, GET4, PTGES3L, PES1, UHRF1,
EPCAM, NOC2L, OR52B2, TIPIN, PYY, NHLH1, POLR2K, ITGB7, PRKAR2B, CPLANE1, ADA, MFAP2, FNBP4, DISC1, TSLP, SLC35E2B, CDK2, BRD3, ATP11B, RAMP1, YIPF4, C1QTNF9B, MUC13, GNMT, SERP2,
NT5C1B, SGCZ, SH3RF2, PLPP7, ETV4, BRINP1, INF2, ZMYND15, TUBG2, ALG9, UQCC4, PTPN2, HHIPL1, KCNK18, SEBOX, TNR, CA8, UNC45A, NOPCHAP1, POU4F2, DYNC1LI1, PRSS16, MCPH1, CCNC, ATXN7L3B,
CPSF7, CIT, CRACDL, TMEFF1, LHFPL2, SPINK1, CDCA8, ZDHHC6, FGF4, ETV5, GTF3A, MUC15, FAIM, OSBPL11, CCNT2, GNAI1, ANKRD2, TCEAL7, XRN2, CUTC, SLC68A1, TRAF1, OBI1, WAC, PROZ,
C1D, FHL5, PAFAH1B2, RTP4, RFC4, RCAN1, NADK, GRIN2B, NCAPH2, NR4A1, ALX4, MPZL2, SH2D4B, TMEM121B, DLG1, CDRT4, SENP3, PTPRU, CREB5, STC2, ECT2, ADCK5, LCOR, ARHGAP4, CCDC169,
CIAO3, DSC3, ARHGAP1, PRR3, CXCL13, HTRA3, PDE6A, MIOS, ACVR2B, NUDT16, SIX3, MCM7, GBP5, CSTF3, DTD2, FIS1, MPP3, BAZ1B, DHRS11, MOV10, HEXB, NUDT21, RPP21, CERCAM, NPTX2,
VEZF1, POLE, SLC22A3, C11orf68
